Organism: Mus musculus
Source: TFLink, small-scale evidence

Targets (49):
- Ifng (interferon gamma): chromatin immunoprecipitation assay, inferred by curator [GTRD, TRRUST]; PMID 29087512, 12130529, 27924024
- Shh (sonic hedgehog signaling molecule): inferred by curator [TRED]; inferred by curator [ORegAnno, PAZAR, TRED]; PMID 17202159, 18971253, 26578589
- Mdm2 (MDM2 proto-oncogene): chromatin immunoprecipitation assay, inferred by curator [GTRD, TRRUST]; PMID 14602726, 29087512, 27924024
- Fas (Fas cell surface death receptor): inferred by curator [TRED]; inferred by curator [ORegAnno, PAZAR, TRED]; PMID 17202159, 18971253, 26578589
- Cd40 (CD40 antigen): chromatin immunoprecipitation assay, inferred by curator [GTRD, TRRUST]; PMID 20006573, 29087512, 27924024
- Gbp5 (guanylate binding protein 5): inferred by curator [TRED]; PMID 17202159
- Casp4 (caspase 4, apoptosis-related cysteine peptidase): inferred by curator [TRED]; PMID 17202159
- Socs3 (suppressor of cytokine signaling 3): inferred by curator [TRED]; inferred by curator [ORegAnno, PAZAR, TRED]; chromatin immunoprecipitation assay, inferred by curator [GTRD, TRRUST]; PMID 17202159, 18971253, 26578589, 10359822, 29087512, 27924024
- Cd36 (CD36 molecule): chromatin immunoprecipitation assay, inferred by curator [GTRD, TRRUST]; PMID 29087512, 27924024, 17533179
- Nanos2 (nanos C2HC-type zinc finger 2): inferred by curator [TRRUST]; PMID 12162464, 11870615, 18274639, 17689680, 12417260, 12667213 and 4 more
- Irf7 (interferon regulatory factor 7): chromatin immunoprecipitation assay, inferred by curator [GTRD, TRRUST]; PMID 27924024, 29087512, 12768031
- Tnfrsf8 (tumor necrosis factor receptor superfamily, member 8): inferred by curator [TRED]; inferred by curator [ORegAnno, PAZAR, TRED]; PMID 17202159, 18971253, 26578589
- Pou3f1 (POU domain, class 3, transcription factor 1): chromatin immunoprecipitation assay, inferred by curator [GTRD, TRRUST]; PMID 20687925, 29087512, 27924024
- Fcgr1 (Fc receptor, IgG, high affinity I): chromatin immunoprecipitation assay, inferred by curator [GTRD, TRRUST]; PMID 14734612, 29087512, 12130529, 27924024
- Bace1 (beta-site APP cleaving enzyme 1): chromatin immunoprecipitation assay, inferred by curator [GTRD, TRRUST]; PMID 18341989, 29087512, 27924024
- Nos2 (nitric oxide synthase 2, inducible): chromatin immunoprecipitation assay, inferred by curator [GTRD, TRRUST]; inferred by curator [TRED]; inferred by curator [ORegAnno, PAZAR, TRED]; PMID 12162464, 11870615, 18274639, 17689680, 12417260, 27924024 and 8 more
- Il6 (interleukin 6): chromatin immunoprecipitation assay, inferred by curator [GTRD, TRRUST]; PMID 27924024, 29087512, 19703987
- Mt1 (metallothionein 1): chromatin immunoprecipitation assay, inferred by curator [GTRD, TRRUST]; inferred by curator [TRED]; PMID 29087512, 27924024, 9854025, 17202159
- Duox2 (dual oxidase 2): inferred by curator [TRRUST]; chromatin immunoprecipitation assay, inferred by curator [GTRD, TRRUST]; PMID 29087512, 23296709, 27924024
- Myd88 (myeloid differentiation primary response gene 88): inferred by curator [TRED]; PMID 17202159
- Il2ra (interleukin 2 receptor, alpha chain): inferred by curator [TRED]; PMID 17202159
- Cfb (complement factor B): chromatin immunoprecipitation assay, inferred by curator [GTRD, TRRUST]; PMID 11745388, 29087512, 27924024
- Trp53 (transformation related protein 53): chromatin immunoprecipitation assay, inferred by curator [GTRD, TRRUST]; PMID 14602726, 29087512, 27924024
- Runx2 (runt related transcription factor 2): chromatin immunoprecipitation assay, inferred by curator [GTRD, TRRUST]; PMID 29087512, 12923053, 27924024
- Pfkp (phosphofructokinase, platelet): inferred by curator [TRED]; PMID 17202159
- Mapk1 (mitogen-activated protein kinase 1): inferred by curator [TRED]; PMID 17202159
- Pdcd1 (programmed cell death 1): chromatin immunoprecipitation assay, inferred by curator [GTRD, TRRUST]; PMID 18771758, 29087512, 27924024
- Pparg (peroxisome proliferator activated receptor gamma): inferred by curator [TRED]; inferred by curator [TRRUST]; PMID 17202159, 15339920, 29087512
- Bcl6 (B cell leukemia/lymphoma 6): inferred by curator [TRED]; inferred by curator [ORegAnno, PAZAR, TRED]; PMID 17202159, 18971253, 26578589
- Ciita (class II transactivator): inferred by curator [TRED]; chromatin immunoprecipitation assay, inferred by curator [GTRD, TRRUST]; inferred by curator [ORegAnno, PAZAR, TRED]; PMID 17202159, 11464288, 29087512, 9491997, 27924024, 18971253 and 1 more
- Il27 (interleukin 27): chromatin immunoprecipitation assay, inferred by curator [GTRD, TRRUST]; PMID 29087512, 18292493, 27924024
- Egr1 (early growth response 1): chromatin immunoprecipitation assay, inferred by curator [GTRD, TRRUST]; PMID 29087512, 16951379, 27924024
- Gfi1 (growth factor independent 1 transcription repressor): inferred by curator [TRRUST]; PMID 29087512, 19505891
- Irf1 (interferon regulatory factor 1): chromatin immunoprecipitation assay, inferred by curator [GTRD, TRRUST]; PMID 11870615, 29087512, 27924024
- Socs1 (suppressor of cytokine signaling 1): chromatin immunoprecipitation assay, inferred by curator [GTRD, TRRUST]; PMID 29087512, 12438448, 27924024
- Krtap15-1 (keratin associated protein 15-1): inferred by curator [TRED]; PMID 17202159
- Tbx21 (T-box 21): chromatin immunoprecipitation assay, inferred by curator [GTRD, TRRUST]; PMID 29087512, 11752460, 27924024, 22438254
- Cxcl10 (C-X-C motif chemokine ligand 10): chromatin immunoprecipitation assay, inferred by curator [GTRD, TRRUST]; PMID 15006601, 16709871, 27924024, 29087512, 22022583
- Ifnb1 (interferon beta 1, fibroblast): chromatin immunoprecipitation assay, inferred by curator [GTRD, TRRUST]; PMID 29087512, 18322222, 27924024
- Scgb1a1 (secretoglobin, family 1A, member 1): inferred by curator [TRED]; PMID 17202159
- Cebpd (CCAAT/enhancer binding protein delta): chromatin immunoprecipitation assay, inferred by curator [GTRD, TRRUST]; PMID 15930175, 29087512, 27924024
- Rc3h1 (RING CCCH (C3H) domains 1): chromatin immunoprecipitation assay, inferred by curator [GTRD, TRRUST]; PMID 29087512, 25062971, 27924024
- App (amyloid beta precursor protein): chromatin immunoprecipitation assay, inferred by curator [GTRD, TRRUST]; PMID 9841227, 29087512, 27924024
- Nkx2-1 (NK2 homeobox 1): inferred by curator [TRED]; PMID 17202159
- Upp1 (uridine phosphorylase 1): chromatin immunoprecipitation assay, inferred by curator [GTRD, TRRUST]; PMID 29087512, 20544543, 27924024
- Irf9 (interferon regulatory factor 9): chromatin immunoprecipitation assay, inferred by curator [GTRD, TRRUST]; PMID 8990168, 29087512, 27924024
- Gbp2 (guanylate binding protein 2): chromatin immunoprecipitation assay, inferred by curator [GTRD, TRRUST]; PMID 27924024, 29087512, 17293456
- Cxcl9 (C-X-C motif chemokine ligand 9): inferred by curator [TRED]; chromatin immunoprecipitation assay, inferred by curator [GTRD, TRRUST]; PMID 17202159, 27924024, 29087512, 16709871
- Pik3r1 (phosphoinositide-3-kinase regulatory subunit 1): inferred by curator [TRED]; inferred by curator [ORegAnno, PAZAR, TRED]; PMID 17202159, 18971253, 26578589

Transcription factor: Stat1 (signal transducer and activator of transcription 1)
